# AURKB (aurora kinase B)

Organism: Homo sapiens
Source: PTMsigDB
Category: kinase substrate sites from in vitro kinase-to-phosphosite screens

Substrates and sites (99):
- A0A0X1KG71: S23
- A0A2R8YCW1: S579
- ACACA (acetyl-CoA carboxylase alpha): S1762
- ACIN1 (apoptotic chromatin condensation inducer 1): S240; S243
- ACSS2 (acyl-CoA synthetase short chain family member 2): S28
- AIFM1 (apoptosis inducing factor mitochondria associated 1): S96
- ALDH16A1 (aldehyde dehydrogenase 16 family member A1): S499
- ARFGAP1 (ARF GTPase activating protein 1): S363
- AURKB (aurora kinase B): S7; S43; S61; S62; T16; T35; T64
- BAZ1A (bromodomain adjacent to zinc finger domain 1A): S1363
- BCLAF1 (BCL2 associated transcription factor 1): S317; S318
- BORCS7 (BLOC-1 related complex subunit 7): S45
- BRAF (B-Raf proto-oncogene, serine/threonine kinase): S446
- CAPN1 (calpain 1): S474
- CARS1 (cysteinyl-tRNA synthetase 1): S395
- CAST (calpastatin): S494
- CDK12 (cyclin dependent kinase 12): S1053
- CHLSN (cholesin): S97
- CKB (creatine kinase B): T322
- CNOT12 (CCR4-NOT transcription complex subunit 12): S936; S984
- CNOT2 (CCR4-NOT transcription complex subunit 2): S242
- COLGALT1 (collagen beta(1-O)galactosyltransferase 1): S607
- DDX17 (DEAD-box helicase 17): S593
- DDX3X (DEAD-box helicase 3 X-linked): S594
- DUS3L (dihydrouridine synthase 3 like): T240
- EIF3A (eukaryotic translation initiation factor 3 subunit A): S895
- EIF3H (eukaryotic translation initiation factor 3 subunit H): S290
- EIF5 (eukaryotic translation initiation factor 5): S8
- FASN (fatty acid synthase): S1997
- FNBP1 (formin binding protein 1): S431
- GAPVD1 (GTPase activating protein and VPS9 domains 1): S996
- GLRX3 (glutaredoxin 3): S117; S120
- GSPT1 (G1 to S phase transition 1): S62
- GYS1 (glycogen synthase 1): S646
- HNRNPA3 (heterogeneous nuclear ribonucleoprotein A3): S333; S334
- HNRNPL (heterogeneous nuclear ribonucleoprotein L): S544
- HNRNPU (heterogeneous nuclear ribonucleoprotein U): S780
- HSPA4 (heat shock protein family A (Hsp70) member 4): S647
- HSPA9 (heat shock protein family A (Hsp70) member 9): S148
- HSPB1 (heat shock protein family B (small) member 1): S83
- INCENP (inner centromere protein): S824; S827; S889; S890; S895; T828; T888
- IRF2BP2 (interferon regulatory factor 2 binding protein 2): S455; S457
- IRF2BPL (interferon regulatory factor 2 binding protein like): S657
- KLC1 (kinesin light chain 1): S524
- KLC2 (kinesin light chain 2): S351
- KPNA2 (karyopherin subunit alpha 2): S55
- LIMCH1 (LIM and calponin homology domains 1): S762
- LMNA (lamin A/C): S437
- MCM2 (minichromosome maintenance complex component 2): S229
- MCM6 (minichromosome maintenance complex component 6): S271
- MCMBP (minichromosome maintenance complex binding protein): S193
- MEPCE (methylphosphate capping enzyme): S101
- MKI67 (marker of proliferation Ki-67): S648; S296; S299
- MTUS1 (microtubule associated scaffold protein 1): S1205; S1170
- MYO1E (myosin IE): S1002; S1009
- NDRG3 (NDRG family member 3): S245; T240
- NHSL3 (NHS like 3): S161; T162
- NMD3 (NMD3 ribosome export adaptor): S462
- NSF (N-ethylmaleimide sensitive factor, vesicle fusing ATPase): S207
- NUCB1 (nucleobindin 1): S369
- NUP50 (nucleoporin 50): S52
- O15320-8: S555
- OFD1 (OFD1 centriole and centriolar satellite protein): S859
- OGA (O-GlcNAcase): S848
- OPTN (optineurin): S469; T468
- PARD3 (par-3 family cell polarity regulator): S962
- PAWR (pro-apoptotic WT1 regulator): S162; T163
- PDAP1 (PDGFA associated protein 1): S176
- PDE12 (phosphodiesterase 12): S98
- PDE3A (phosphodiesterase 3A): S292
- PDIA3 (protein disulfide isomerase family A member 3): S474
- PFKP (phosphofructokinase, platelet): S386
- PHACTR4 (phosphatase and actin regulator 4): S101
- PHAX (phosphorylated adaptor for RNA export): S149
- PKM (pyruvate kinase M1/2): S346; T95
- PPP1R12A (protein phosphatase 1 regulatory subunit 12A): T637
- PRDX2 (peroxiredoxin 2): S112
- PRDX5 (peroxiredoxin 5): S130
- PRKAR2A (protein kinase cAMP-dependent type II regulatory subunit alpha): S58
- RBM3 (RNA binding motif protein 3): S147
- RPL13 (ribosomal protein L13): S106
- RPL23A (ribosomal protein L23a): T42
- RPL27A (ribosomal protein L27a): S106
- RPS2 (ribosomal protein S2): S281; T285
- RPS8 (ribosomal protein S8): S159
- RREB1 (ras responsive element binding protein 1): S1167
- SERBP1 (SERPINE1 mRNA binding protein 1): S202
- SF3B2 (splicing factor 3b subunit 2): S303
- SHTN1 (shootin 1): S467
- SND1 (staphylococcal nuclease and tudor domain containing 1): S150
- SPAST (spastin): S7
- SRRM2 (serine/arginine repetitive matrix 2): S1099; S1101
- SRSF3 (serine and arginine rich splicing factor 3): S5
- SSBP1 (single stranded DNA binding protein 1): S67
- STMN1 (stathmin 1): S16
- TLE3 (TLE family member 3, transcriptional corepressor): S197
- TMPO (thymopoietin): S159
- UBAP2L (ubiquitin associated protein 2 like): S845
- UIMC1 (ubiquitin interaction motif containing 1): S124
